Organism: Homo sapiens
Source: Enrichr library BioPlex 2017
Set type: proteins that physically interact with the named protein or belong to its complex
Resource: http://bioplex.hms.harvard.edu/

Genes (34):
SLC25A15, DAGLB, PIK3R1, PTCD2, ATP2B2, SLC4A7, ADGRL1, TIMM29, TIGD5, XPR1, TCAF2, NEK3, INTS4, MT-ND1, SLC25A23, SH3BP4, AP3S1, GK, PCDH9, SLC25A6, MTFP1, SGPL1, MAP2K7, PKN3, DENND6A,
SLC7A2, TVP23C, INTS7, POP4, NME4, KIDINS220, ZDHHC6, ABHD18, KDELR3

Gene set: VSIG4
